oxidoreductase activity, acting on iron-sulfur proteins as donors, NAD or NADP as acceptor (GO:0016731)
Mus musculus, miEAA, GO Annotations indirect mature

microRNAs (11):
mmu-miR-1941-5p, mmu-miR-146b-5p, mmu-miR-1892, mmu-miR-129-2-3p, mmu-miR-146a-5p, mmu-miR-3064-5p, mmu-miR-3085-3p, mmu-miR-129-1-3p, mmu-miR-3104-3p, mmu-miR-450b-3p, mmu-miR-129-5p
